Organism: Homo sapiens
Source: Enrichr library UK Biobank GWAS v1
Set type: genes mapped to variants associated with a trait
Resource: https://www.ukbiobank.ac.uk/tag/gwas/

Genes (940):
TEF, VARS2, ZNF827, PXDN, CATSPER3, MTRNR2L13, ASXL3, RBM38, CFDP1, TLN2, METTL15, FZD1, CDKAL1, RABGAP1L, RHOBTB3, API5, GLUD2, CDH7, PDZRN3, THRAP3, RUNX1T1, PLS1, HS3ST4, GPR22, USP37,
CRHR1, NAV2, DAB1, TINAG, PFKFB4, S1PR3, NTM, ADAMTS2, WFDC6, PACRG, PRCP, CXCR3, CPVL, FSTL5, SFMBT1, CHST3, MED20, NAA35, PTPN11, LINGO2, LPL, CD82, GLI3, TTLL11, TPT1,
SFTPD, GNA14, GRIN2A, HERC1, DTWD2, PIRT, TESC, ASIP, TTC14, C6orf89, NAMPT, TMEM200B, CNTN3, SIX4, RAD51AP2, NDOR1, METTL4, IMMT, ADGRA2, AFF3, CARMIL1, AP2B1, PTPRN, CADM2, RALGPS1,
MCCC1, ZIC3, STPG2, CAVIN4, CITED2, LMNTD1, ANP32B, ZWINT, PPP2R5E, SNX29, SEMA4F, APRG1, PAQR3, CENPW, SFTA2, FERMT1, IZUMO3, TXNRD3, DUSP26, CUBN, ALCAM, NEFM, NXPH2, TMEM215, CPEB4,
DYNC1I1, BUD13, BARX2, THSD7B, SGIP1, BFSP1, NR5A2, PKP3, LEUTX, POU2F1, SNTN, RORB, WIPI1, WIPF1, EFEMP1, MBOAT7, DCTN6, ZFAT, CAMK1G, MED12, CNOT4, CAB39L, TMCO4, CNTN5, CPPED1,
TLL1, SRR, PLXND1, USP12, AFG1L, OR9Q1, ARID1B, NELL1, PDP1, EIF4A3, TSPYL6, CDH20, PRMT6, ATP6V0E2, CBLN1, KALRN, PATL1, KHDRBS3, FARS2, ARHGEF28, C11orf87, PIEZO1, ZFPM2, DNAH17, TJP1,
RCOR1, NRG1, PLA2G15, RBBP6, TMEM45A, DNAJA4, EPHA7, FAM194C, GPX6, ZFPM1, DRP2, RGL1, PTPRD, IKZF2, ZNF184, NEIL3, TCERG1L, SENP6, SLC10A2, GLRA2, SMYD3, MAPK8, SHISA9, STS, FAM110B,
NBAS, SPECC1, GPC5, SYTL2, CAMKMT, PRKCZ, CDH4, TLE3, CHSY3, TMEM252, EIF2B5, TGIF2LX, IP6K2, ESRRB, PAIP1, ADAMTS16, HLTF, RBM19, TDRD15, FPGS, GALR1, ASIC2, CCDC61, VWC2, AS3MT,
WNT5A, FAM181B, SAMD12, POU3F1, DACH2, VEPH1, TMEM168, GP6, CDH23, GDAP1, SGPP2, AK8, COL28A1, PARP1, INTS10, MKLN1, AZIN2, IL20RA, RNGTT, RAC1, UACA, EDIL3, ZCCHC24, EXOC1, BTBD3,
ALDH8A1, SPHK1, TMPRSS6, TMEM167A, SLC22A23, DAAM1, PRSS50, CAMK2D, EYS, PLEC, ABCC10, SEPSECS, FBXO33, MAGEC2, MYL2, HLA-DOB, GABRB1, HNF4G, ERP29, NCAM2, USP6NL, UTS2, MCPH1, ID4, GRM8,
DHX40, LSP1, RALGAPA1, SCN7A, BPGM, CLEC14A, TRHDE, LRIG2, PTK7, CDH1, RELCH, PSMB5, RND3, GPR52, TECRL, PTPN4, SLCO5A1, PID1, KCNA4, MED13L, RANBP9, RPH3A, CDH6, CCDC70, PITPNC1,
ZNF664, ELP1, ABCE1, FAM9A, C6orf118, NFKB1, S100A11, FHOD3, HTR2C, OR4E2, SETBP1, SPANXN1, MAP3K7, NAV3, NBEA, MAPK10, PLEKHA4, SOX11, SMARCA1, EFNA5, GUCY1A2, CTU1, LRRC4C, PPM1L, PPFIBP2,
RRAS2, TPX2, SDK1, CNNM2, RAB1A, HK1, MRM3, CHD6, DLGAP2, MAPKAP1, LINC02898, PALB2, WDR59, SYT16, MIDEAS, TEX11, NPVF, STEAP1, ATPSCKMT, ME3, MAGEB17, AGBL1, RNF144A, MXRA7, KCNH7,
PI4K2B, TNS1, ACTRT1, SALL1, SPIN3, TEAD1, RBMXL2, KCNN2, HLA-DQB2, KCNE4, IQGAP2, APOH, IGF2BP2, SWAP70, CPT1A, TUSC1, GLS, ZNF14, BBS12, NRG3, KDM4B, IFRD2, CYRIB, PCSK6, MAOA,
TNFRSF21, ACSBG1, PTCHD3, DCAF1, RSRP1, GCKR, DNM3, UBASH3A, ARK2N, SMIM21, AP3B1, MST1, DLGAP1, CRMP1, UBXN7, GRXCR1, LARP1, SMOX, SNX7, SPATA8, LRRIQ3, C1orf21, CAMTA1, ETS1, RIPOR2,
SLC22A16, HBM, ICE1, TFAP2A, ITPK1, ZNF492, RPL27A, ZFAND6, SMIM1, DPYD, KCNK9, SMC5, DAB2IP, LRATD1, SKI, FRRS1, PPP1R8, LIPT2, ROR2, SVIL, PRTFDC1, FADS1, RNLS, DIMT1, MINAR1,
DMD, BHLHE40, PDE3A, H2BC13, NLGN1, NOCT, HS3ST3B1, ABHD5, CBLB, ZNF112, TET3, PRICKLE1, RBM4, RFX8, TFAP2C, CCER1, LYSMD4, GMPR, NT5C1B, TYW1, AHI1, TEX264, KIAA0319, BAG5, MYO7A,
FAAH2, CERS6, SMCO4, ADGRG3, ZP4, LRRC3B, COX7C, LEKR1, RNF10, CIMIP1, ASB10, RPS12, CR1L, SLC9B1, COG5, SRP9, CFAP53, FAM171A1, FAM133A, NCK2, NYAP2, FAH, VCX, TLR8, MBNL1,
HS3ST3A1, ID2, DAOA, TAFA5, ROBO1, TFAP2B, PRDM13, TENT5C, ST6GALNAC3, ASS1, RALGAPB, FANCA, INTS7, WDR5, ACTN1, SPTA1, PRKCE, CNKSR2, EOMES, FANCC, PRKAR2A, MSRB1, TPP2, XPO1, BCOR,
USP25, METTL25, SUCLG2, PPM1B, COBL, ZC4H2, SGCD, FRG2C, CSMD1, KIAA1217, ZCWPW2, EPHB1, IGSF11, TMCC2, RNF150, CMSS1, REEP3, MEX3C, PCGF5, RASEF, COX6A1, SLC12A3, TYW3, AKAIN1, CNR1,
LINC01549, KIF6, ALDH18A1, FRMD5, ATG14, CSNK1A1L, IGFBP7, CPA6, ADAMTS9, SSBP2, TRPS1, SI, C1QTNF1, APBB2, BUB1, LRRC37A2, AGTR1, PPARG, FOXN3, MDGA1, ARHGAP26, NFATC2, TUSC3, PRSS16, TCL1B,
SORCS2, AP1M1, ABHD14A, SH2B3, KANSL1, DPH6, XRCC4, IL6, VWDE, OTOL1, PWWP3B, VPS13A, NXPE2, GRIK2, LRFN2, MEGF10, PTPRT, SPATA13, PON1, APOE, BRAF, THSD7A, MTREX, MCTP2, SNX33,
PRDM15, NISCH, CACNA2D1, CALCOCO1, BNIP5, CRB1, PAX9, SFMBT2, EPHA4, GPR141, SLC26A7, CLVS2, GYPB, SMG1, LPCAT1, DTNB, PIK3CB, QTMAN, UQCRFS1, HDAC9, UNC5D, PPP2R3A, MYBPC1, SET, LYZL4,
CIMAP1B, SUGT1, APP, EPB41, ZNF491, CRIM1, POM121L12, ZFHX4, DMRTA1, GRIA3, DKK2, CDKN3, FZD3, RPLP1, TRPM2, LINC02915, BARHL2, COBLL1, CAPN14, PTAR1, ARHGAP9, NOTCH4, SLC7A11, RBFOX1, NAALADL2,
ASB1, MEF2C, SGMS1, PKLR, UBE2R2, BEAN1, ANO5, SLITRK4, ARID1A, SLC18A1, LCOR, PTCHD4, TACC1, P4HA2, KDM4C, THOC2, H2AZ1, MUCL3, NXPH1, DDX53, GPR101, ARSF, VSNL1, PHACTR3, TRIO,
SLC9A8, SIPA1L2, ERLEC1, SPRR2B, NUP98, LINC02902, TMEM171, ZNF217, CCND3, ADGRB3, ELL, PALLD, ADARB2, NPAP1, PIN4, HBS1L, PMAIP1, ELAVL2, RPL37A, E2F3, IL7, CSPG5, METTL8, STN1, LRATD2,
CCDC40, MARCHF11, USF1, TIMP2, NUDT12, CALN1, MTA3, CERS4, CAAP1, MALL, ITGAV, FAT1, CABIN1, BCHE, SLC24A2, ALPK2, MARCKS, SATB2, SRD5A3, MED27, ZNF462, COL23A1, PPP2R2B, SUMO4, PDCD11,
GNG2, GABBR1, ENC1, PIK3C3, UBE2E3, MAST4, PRSS3, LIPA, HSPA4, PELO, GGT1, USP9X, TRIM26, SPTB, C11orf58, FOXP1, ROBO2, MICU2, ATP7B, CFAP61, BSN, DCAF12L2, PTER, NOVA1, NXNL2,
TENM4, GPC6, TRIM58, PCDH7, IL1RAP, COL11A1, IQGAP3, UBE2O, DNAJC5B, TBC1D4, EVA1A, OR2J3, SGCG, DLC1, KLHL1, CCDC171, SAXO1, PALM2AKAP2, KANK2, SEC11C, ALDH9A1, TBL1XR1, ALK, PEX12, PLXNA2,
IFTAP, LMO7DN, PTPRA, MAGEB16, METAP1, EDEM1, MIR646HG, EYA2, FOXO3, NOSIP, KLHL7, ANK1, MCMDC2, C10orf120, ARHGAP42, EVA1C, COL19A1, EPHA6, LINC02869, PDS5B, KCNH1, PARVA, ADRA1A, TRIM31, NRF1,
CDC25A, STIM2, IRAK4, FIBIN, ZNF644, MARCHF1, SLC8A1, SH3RF3, UBXN2A, NECTIN1, DNAJC11, CETN3, C9, PCDH9, MLXIPL, RALA, LRAT, ABT1, BAZ1A, PABPC5, ORC6, NR2F1, KLHL29, IFNLR1, ERC2,
TMCO5A, MSR1, CHURC1-FNTB, GSKIP, SLC44A2, RHOA, STX7, SLC35B3, RAPH1, NGEF, PTK2B, KCNK10, PLPP3, PITPNM2, ARL4A, ITGA1, DHRS2, DTNA, EPHA5, ADGRL2, ICAM1, TTC9, LRRTM3, QRICH1, NEDD4L,
PNLDC1, ANKRD17, ZNF800, MID2, BZW2, FAM187B, TANGO6, JARID2, MCUB, UNC5C, THRB, TUBB1, H2BC11, TPD52, MARCHF8, ARMC1, ADAM29, AUTS2, NEK8, CNTNAP2, R3HDM4, FAM47A, ACO1, HTR1E, MCCD1,
PDCD6IP, STARD4, CNTLN, CDH9, SDIM1, SGCZ, FTCDNL1, PBX3, RIOK3, RBM27, CNPY1, OPRM1, CD83, RFPL4B, PHKB, PTGS2, CTNNA3, SURF6, ITM2C, C2CD4A, MYO9B, GBE1, MLN, UCK2, KLHL13,
GK5, SORCS1, RYBP, EPB41L3, OSR1, LDAF1, KTN1, COMT, CCNG2, NFIA, GATB, KCNK1, CCR3, IRF8, TMEM132D, A2ML1, RNF144B, DOCK3, SRGAP2, DHX15, SMIM14, LARGE1, GPR75-ASB3, SEC23A, OFCC1,
PFKP, FANCL, PDGFC, POU5F1B, MACO1, KLF1, IL1RAPL1, TRIM44, MTMR3, TMEM47, ATP11B, MACC1, LINC00908, ARAP2, C19orf67, ADAMTS17, CCDC122, CYP20A1, NRIP1, KCNH8, PAQR8, KSR2, KIRREL3, CELF4, CD2AP,
WASL, PARP8, RPL35, SGSM1, TMEM132B, SLC25A52, IRF2BP2, ITGB8, MAML2, AFG3L2, SEMA6A, BMP2, HFE, TRIM27, EYA4, MYH14, ATP10B, CASK, ST8SIA6, CHD9, FGF13, EPM2A, ESRRG, ZXDA, AKR1E2,
ARL15, FTO, HTR1F, TGM6, NKAIN3, MICB, ATP1B1, RAD23B, GRK3, RBAK-RBAKDN, IQSEC1, IRX5, HNRNPA3, MPHOSPH6, TULP4

Gene list: Reticulocyte count 30250 raw
